Organism: Mus musculus
Source: miEAA, GO Annotations indirect mature

microRNAs (18):
- mmu-miR-875-3p
- mmu-miR-22-3p
- mmu-miR-181a-5p
- mmu-miR-3473c
- mmu-miR-339-5p
- mmu-miR-466i-5p
- mmu-miR-653-5p
- mmu-miR-411-3p
- mmu-miR-466d-5p
- mmu-miR-24-3p
- mmu-miR-127-5p
- mmu-miR-697
- mmu-miR-466k
- mmu-miR-124-3p
- mmu-miR-466f
- mmu-miR-466l-5p
- mmu-miR-470-5p
- mmu-miR-340-5p

microRNA set: aspartate metabolic process (GO:0006531)
